# nephrotic syndrome type 4

Organism: Danio rerio
Source: Alliance of Genome Resources disease annotations
Evidence codes: IEA electronic annotation

A familial nephrotic syndrome that has material basis in heterozygous mutation in the WT1 gene on chromosome 11p13.

Associated genes (2):
- wt1a (WT1 transcription factor a): implicated via orthology, IEA based on WT1 (Hsa)
- wt1b (WT1 transcription factor b): implicated via orthology, IEA based on WT1 (Hsa)

Identifier: DOID:0080383
Synonyms: NPHS4
Parent terms: is a autosomal dominant disease; is a familial nephrotic syndrome
